Organism: Bos taurus
Source: Gene Ontology annotations
Aspect: molecular function
Evidence codes: IEA electronic annotation

Genes annotated directly (2):
- ENG (endoglin): enables, IEA
- GALK1 (galactokinase 1): enables, IEA

GO term: galactose binding
Binding to aldohexose galactose (galacto-hexose), a common constituent of many oligo- and polysaccharides.
Identifier: GO:0005534
Parent terms: is a monosaccharide binding
